# Infantile neuronal ceroid lipofuscinosis

Organism: Homo sapiens
Source: DisGeNET, all sources
Class: Disease or Syndrome

Score 0.3 or more (5):
PPT1, TPP1, CLN6, CLN3, ATP13A2

Score below 0.1, mostly text-mined (17):
PPP5C, TAC1, PPT2, CAPN3, CASP3, CASP4, DPYSL2, GAP43, GFAP, HRAS, MYCL, NPHS1, RPS6KB1, SCP2, STXBP1, VIM, SIRT1

UMLS: C0268281
